Transcription factor: DLX1 (distal-less homeobox 1)
Species: Homo sapiens
Database: ChEA3 tissue library, upper GI
Content: genes co-expressed with the factor in samples of this tissue

Co-expressed genes (300):
RPL9P18, HMGN1P10, DNAJC19P1, RP11-820I16.2, AC073069.2, PABPC1P7, CHORDC2P, RP11-1281K21.1, RP11-241F15.7, PABPC1P8, KNOP1P4, PAPOLB, ZPR1P1, TM6SF2, SULT4A1, HMGB1P21, FMO6P, CMTM2, RPL21P132, RP11-75L1.2, PTMAP1, BUB3, ARHGEF7, BOLA2B, SRRM4,
TBX21, PHOX2B, RP11-329N22.2, NELL2, RPL9P25, SEC14L1P1, RPS4XP8, ARMC12, ST13P21, CTD-2213F21.1, DNM1P34, RLBP1, RAMP1, INPP5J, CTTNBP2, RP13-395E19.4, TMEM132C, CRTC1, FAIM2, ASCL1, RP11-382A20.3, DOCK10, OR7E104P, ST8SIA3, PPP1R2P4,
BLACE, RP11-1415C14.4, RIMBP3B, FBXO41, CLP1, IFT81, TMEM178A, RANBP6, RALYL, SCG3, SLIRP-OT1, MARK2P4, RPS2P4, PTCH1, KLRC1, ZNF528, NOL4L, RTP4, OLFM1, ADCYAP1, RETREG2, GABRR3, CCDC184, PTMA, TMEM160,
CALCB, PRPH, HOXB3, RPS3AP42, CHRNB3, CPNE5, SHISA4, JARID2, BRAFP1, FPGT-TNNI3K, HRK, RP11-56B16.2, TBCC, SRSF10P1, RPL21P43, AL121578.7, RAD9B, GPRIN2, CDH19, SH3GL2, C9, NECTIN3, RP11-228M15.1, PPP1R3E, TMC3,
SEPTIN6, BEX1, ANTKMT, PAFAH1B1, MTRF1LP1, CHCHD2P3, TUBBP9, TCF4, RP11-348H3.2, RP11-638L3.4, MTND1P15, CACNA2D1, HDX, ERMN, CCDC61, HIF3A, ZCCHC10, RUSC1, RP11-429P3.2, CLASP2, ARL9, TNFRSF10C, MEGF10, RP11-261B23.2, CNTNAP3,
BLVRA, IDH2, RP13-198D9.4, ZFP1, RP1-140K8.2, INA, GLUD1P3, EIF4A1P2, KCNH8, RPL5P7, METTL23, EEF1AKMT3, TXNDC16, RP11-366M4.17, SCNM1, TRDMT1, ADAM5, SCG5, RIMBP3, FAM163A, RP11-409K15.1, FAM20C, MYCN, AC111200.2, FBXL16,
RP11-15B17.2, SPMIP11, RNF145, PRDX6, EDNRB, CADM1, LSAMP, PHOX2A, TTC31, TAC3, TSPAN7, EGFLAM, TPTE2P1, CNTNAP2, SYT6, GPSM1, SRPK2, NXNL1, ZPLD1, KIDINS220, RIMS1, ZNRF2P2, DCX, MTND2P32, B9D1,
PIK3CA, SPTSSA, RP11-691N7.6, TRPC4, FIBP, TUBA1A, RBL1, KIF5C, XKR6, CNGB1, ARID2, SCN9A, BICDL1, IFI44, ZMAT4, PTPN5, CAMK2N1, ABRA, DLL3, BASP1, THAP10, ZSCAN9, COL11A2, SRRM3, GET1,
PABPC1L, CHRNB4, KCNIP1, FGF13, EXOC8, NUDT11, RP11-386I23.1, BRPF3, MINDY3, KCNH2, RTN4, MAP6, GNG3, HNRNPA1P6, RP11-1029F8.1, PIP4P2, SRP19, RPS3AP49, GAP43, RP11-163E9.1, AC004076.7, AC024592.12, SLC5A7, RPL21P11, AC007969.5,
PDE4B, SLC9A7, MAB21L1, BICD1, RPS2P35, PRIMA1, RP11-701I24.1, CYFIP2, PRKAB2, RB1CC1, PRADC1, SATB1, ANK2, DPYSL4, TMTC4, BEX2, NLRP1, ACOXL, SYT17, CHD9, DHRS13, STMN4, APBB1, DSCAM, TERF1P4,
ADA2, ENO2, NOL4, RP11-203F10.6, CTC-550B14.1, CICP27, ABI2, KCNA5, AMD1P3, PTCHD4, DCTN4, UCHL1, LRRN3, PTPDC1, RPL23AP52, RPL23AP16, MCOLN1, ZNF605, CALM2, ATCAY, EEF1DP3, SEMA6D, RPL21P112, FTLP3, MIR1915HG,
ARHGEF1, PODXL2, NPIPA5, GOLGA8T, FJX1, PLXNB3, PEX5L, NRXN2, CCT4P2, L1CAM, IPO13, IGSF22, TMEM59L, BEX4, CYP4F22, TCF12, NRM, LRFN1, ZMIZ1, VSTM2L, MPZ, ST3GAL6, AC027612.3, PGBD5, PACC1
